# mitochondrial DNA depletion syndrome 6

Organism: Caenorhabditis elegans
Source: Alliance of Genome Resources disease annotations
Evidence codes: IEA electronic annotation

A mitochondrial DNA depletion syndrome that is characterized by infantile onset of progressive liver failure, often leading to death in the first year of life, and has material basis in autosomal recessive inheritance of homozygous or compound heterozygous mutation in the mitochondrial inner membrane protein MPV17 gene on chromosome 2p23.

Associated genes (2):
- T18D3.9 (Mitochondrial inner membrane protein Mpv17): implicated via orthology, IEA based on MPV17 (Hsa), Mpv17 (Dme), SYM1 (Sce)
- ZK470.1 (Mpv17-like protein 2): implicated via orthology, IEA based on SYM1 (Sce)

Identifier: DOID:0080125
Synonyms: mitochondrial DNA depletion syndrome 6 (hepatocerebral type); MPV17-associated hepatocerebral MDS; MPV17-related hepatocerebral mitochondrial DNA depletion syndrome; MPV17-RELATED MITOCHONDRIAL DNA MAINTENANCE DEFECT; MTDPS6; Navajo familial neurogenic arthropathy
Parent terms: is a autosomal recessive disease; is a mitochondrial DNA depletion syndrome; is a liver disease; is a peripheral nervous system disease; is a Nervous System Heredodegenerative Disorders
